Relations of Homo sapiens SCN3A in curated interaction databases, through Pathway Commons

SCN3A interacts with ATP5PD (IntAct/BioGRID) [PMID 30021884]; CEP83 (IntAct/BioGRID) [PMID 26638075]; CNTN1 (BioGRID) [PMID 15317864]; HEXIM1 (BioGRID) [PMID 29845934]; LRP1 (BioGRID/HPRD) [PMID 10827173]; LRP2 (BioGRID) [PMID 10827173]; LRP8 (BioGRID) [PMID 10827173]; NEURL4 (IntAct) [PMID 29426014]; PDIA3 (IntAct/BioGRID) [PMID 30021884]; PRKCG (BioGRID) [PMID 20395553]; PTBP3 (IntAct) [PMID 22575643]; RNF123 (BioGRID) [PMID 29676528]; UCHL1 (BioGRID) [PMID 32120844].